Organism: Homo sapiens
Source: Harmonizome dataset CCLE Cell Line Gene Expression Profiles
Set type: cell line
Association: gene-cell line associations by differential expression of gene across cell lines
Measurement: gene expression by microarray

High expression (522):
SGSM1 SPMIP6 MOV10L1 C11orf16 SERGEF SV2B TEX101 NELL1 KCNA4 NPPA MS4A8 ERI3 OTULINL DDX25 ELF2 RP9P CTSF USP27X NR1D1 GRIN2C MIF MSRA LRRC8B SHISA8 RIBC2
GLT1D1 GNAZ CAMK2N2 BAALC-AS2 EPB41L4B SDK2 PKD2L1 KIAA0087 CST11 PDE6A CACNA1A KCNA1 HOXB5 FAM3B RTL6 ING1 ZNF77 OVOL2 GAREM1 TSHZ2 EXTL3 OR51E1 ZNF24 BRINP2 COL6A6
SORCS3 BPIFA1 CA6 FGF14 SAXO1 PCSK1N WDTC1 PTP4A3 GUSBP1 TTTY14 MCF2L-AS1 ZFR2 ZNF490 PRR18 VWA5A ZSCAN30 TXNDC16 WDR7 TMEM176A HYLS1 PROM1 GRP DPP10 ELF3 DUSP8
ZNF396 IGSF22 POMC HS3ST6 GRAMD4 NEXMIF TMEM59 MGC15705 ENKUR CCKBR ZNF516 NSUN7 CELF4 CNOT6L KSR2 MMP26 KCNA6 NAPB SDR16C5 SCGN RBFOX1 SMAD4 RAP2A SYT4 SELENOW
LOC100506730 PHF13 LOC100507353 PHF2 LINC03040 COL22A1 CGA NT5M NRTN SLITRK6 ZNF407 SPTSSA ARB2A SPOCK3 KCNJ6 SETBP1 TXNL4A SDK1 SLC35D4 LINC00339 LOC93622 WNT4 RFX2 CUTA WFDC2
LOC283070 TRIM68 FBLN7 ZNF483 RNF183 DEAF1 MAPRE2 SERTM1 DUSP23 AACS PTGR3 SYP NARS2 PER3 NR2F1 ZXDA CRISP2 HTR3A PYGM TDH CLXN FAAH2 ACTR1B FLJ22184 KLHL2
RALGAPA2 SACK1E CCDC178 SLC6A16 OR51E2 TMEM106C SLC66A2 KLK12 LY6H TSHZ1 ASF1B SH3GL2 PPP1R3E CADPS2 TMEM61 KCNMB2 ERICH3 UNC79 SLC29A4 FZD8 GPR180 TMEM201 LOC145837 CNTNAP2 CNGA4
STMP1 ICA1 RP1L1 RAB9B SEC11C POLD3 RFX4 TPH1 LGALS14 ZIC3 PRSS3P2 PABIR1 MARCHF11 RELCH PACRG ARFGAP3 CBX7 TENT4A RAMP2 TCERG1L CPEB3 ZDHHC13 RGS7BP LNX2 SLC25A4
BPIFA2 SNTG2 AKR7A2 SLC26A2 FAIM2 LRRC10B LOC100505938 LRP2BP SEZ6 WNT11 SLC12A5 TUBA1B UNC13B ETV2 EMC9 MIR7-3HG TTLL5 MED27 SPHKAP KL ST8SIA5 NPM2 SEC14L5 NKX2-2 LOC100506851
RIPPLY3 TMEM270 DHRS13 NDRG1 TMEM176B DAPL1 CXXC4 ZNF397 LINC00261 SCN3A CD99L2 PTTG1 LOC100506289 KCNQ3 H2AZ2 NOL4 CEACAM5 PSD3 GNA11 ITPRID1 LRRC37B ZNF713 CDHR3 THRA PER2
TMEM132D TREM1 CDK5RAP2 BMAL1 NCALD SPIN4 ESYT3 CNMD PIN4 CXCL13 PIAS2 SYT13 LINGO2 DACH2 DTNA DLK1 GADD45G ABLIM2 TAFA1 PCP4L1 VMO1 HDHD2 MNT TMEM230 RHBDL3
MCF2L TP53INP2 FAM13A HOXB2 TTC32 CSTPP1 PKIB TTC28-AS1 ATP6V0B SOX1 GPRASP1 GPR12 SYN2 ELAC1 AP3M2 ERICH5 KBTBD2 ESPN LOC283588 ARFGEF3 CDK19 PCDHB13 GNA14 MRAP2 DUSP28
ANKUB1 TNFRSF11A HERC3 ENTREP1 SLC35D3 CERS4 BCOR PCSK1 CAMK1D RIMKLA CRY1 DLX6 GHRH ELAVL1 DOK6 RASD1 FAM24B INPPL1 MIAT SP4 KCNK10 ARL15 CLDN5 MC4R MECP2
CNTNAP5 PDE8B MTUS2 FMO5 MAOB ADAM28 NDUFB11 ATAD3C MYO3A CNKSR3 CHRD RNF138 DIRAS2 LINC00242 NEDD4L ASCL1 NRXN1 MZT1 GCH1 NGB WDR49 NXT1 SESTD1 ACYP1 RPS19BP1
LRRC36 LOC100505784 N4BP2L1 KAT6A CDH22 UBE2QL1 PCP2 SOWAHA LNPK LAMTOR3 ALG9 ATP7B DLEU1 TCEAL2 SELENOP SMPD3 RIT2 ZNF853 A1BG ACVR1C GAD2 ODAD3 HLF TGM3 SLC18A1
PTPRN2 HMGB3 DNAJC12 KIF3B RDM1 PLXDC1 KISS1R HOXD1 CIMIP2C PPP3CA DCUN1D2 SYT1 SLC7A14 FOLR2 PRMT8 MEOX2 VEZF1 NPNT REM2 HCN4 LOC100506098 ZMAT4 PCSK2 SYNPR SLC25A25
MAN1C1 BCL9 NPTX1 ATP8A2 SCIN C22orf39 TFF3 KCNH8 CADM2 MMP9 PLCL1 FFAR4 ZBTB21 LNX1 EPC2 WSB2 RAB3IP ST18 DGKB AMER2 SUDS3 CFAP276 FAM222A THPO SNAP25
ANK2 RIMS2 HFM1 TMEM63C DNAL1 CPLX1 PIK3IP1 RALYL ECRG4 LCN15 JPH1 RNF182 HCG27 CBY1 MTURN DHPS BAALC SLC2A13 IFT70A CDCA7L MAP6 NEBL IRF2BPL IFT122 MAGEE2
NAAA GPAT4 LHFPL4 ANKRD6 GNG4 AMPH EMSY TPPP OBI1 KBTBD12 PPM1D SLC25A26 RNF144A SHC2 PLPPR1 PHLPP1 LOC643201 LOC643072 ESPL1 GLRA3 SRD5A1 ARIH2OS VPS37C RAD1 DBH
ELAVL4 FARS2 NDUFA6 TTC39C FAM167A-AS1 NALF1 KBTBD3 LINC02210 TMEM182 NOVA1 ZNF436-AS1 RORA TRMT9B MED24 GAB2 KLHL28 GRIK3 ZNF271P ZNF618 REPS2 PPDPFL HSBP1 KLHL32 C2orf15 VAPB
HABP2 VANGL2 DNAJC5B DYM HOOK1 PIP LOC646762 SLC38A11 KCNK13 PXMP2 RUNDC3A TAC1 KLHL35 AMN1 FBXO33 ADAMTS17 KIF5C INSM2 FOXA2 TMOD1 MUC12 HES6

Low expression (713):
MAX, PCBP1-AS1, IGHV4-34, MIR1915HG, TBL1XR1, CYP1B1-AS1, PLIN3, LOC729164, SLC39A2, ADSS2, GAL3ST2, EMX2, LOC100505912, ADCY10, ATP2A1, CHURC1, MEPE, PCDHGC3, DUSP15, PAX8, OXR1, COMP, MOGAT2, G6PC2, FUT8,
LOC100506107, SLX9, ESR1, HBM, ARHGEF10L, SNHG3, ACRBP, SALL4, GPR20, MRGPRG-AS1, RHBDF1, RIPK2, OXER1, HAND1, LPAR4, IL27, BLTP3B, KCNIP3, ADH6, LOC339807, HSPA4, WDR75, TDRD10, CRH, XRCC5,
UFSP1, PHF24, GNGT2, SLC22A8, SMARCAL1, BNIPL, RPUSD1, LENEP, IRX4, NOTCH1, C6orf15, PITRM1, VSTM1, WHRN, GTPBP4, BCAN, CSN1S2AP, TAF1C, ACTA1, BORCS6, CD53, DNAJB8, CDC42EP2, SIGLEC1, TBC1D21,
RAB10, PRDM6, PRODH2, FBRS, NHERF4, ANO2, CCNYL1, TTTY5, PIK3CG, GJD2, ZNF276, ADARB1, SELPLG, LOC100507507, TRIM40, CLPX, PLEKHA8, SLURP1, LOC727944, SLC6A9, CCL24, FTCD, SAMD14, ZACN, CALML3,
HDC, LOC100506405, TEKT1, ARMC7, AQP8, EIF2AK4, CATSPERG, LOC100652999, SEPTIN2, ARPC2, LST1, MIR1-1HG, SYCP1, SCAND2P, EIF3A, LRRC75B, LOC100505727, LEKR1, ZNF707, ANO1, PCTP, L3HYPDH, PHF23, RPL37A, ALOX12P2,
NIT2, CDC123, ENDOU, EIF2A, ITGA11, TRIM54, OR4D1, MYH6, HEATR1, TARBP1, SAG, LINC00540, TSPAN14, CYP3A4, C20orf203, MMRN2, LOC100130100, NLRP5, BTNL2, C22orf31, GALR3, MYL12B, GPIHBP1, MAPKBP1, AQP4-AS1,
ORC4, TTC22, DPPA2, KIAA1614, FGR, NOP2, TULP2, JRKL, ERVV-1, PART1, IL7R, CPNE6, WNT7A, LUZP2, DUSP13B, DNAH6, FLNA, HYAL3, HSP90AB1, RHOT2, ACVR2A, PRAG1, SH2D6, ULK4, TXNDC2,
TRAF7, OR2C1, E2F4, AGFG1, SPRR2G, CCER1, PSMA4, KLLN, PLXNA1, KRT1, NIP7, NUTM1, LMO4, PLCD4, SSB, ZNF217, PTCRA, TENT2, TRBV24-1, APCDD1L, ACTC1, HLA-DOA, TMEM252, CCT4, BTF3P11,
CSHL1, FNDC9, CD180, EVC, SMCP, GFI1B, LINC02878, MAP7D3, GLUD2, LOC100506476, OGDH, INSRR, KRT84, AMZ1, FOLR3, CHST4, RPH3A, IARS2, OR10A3, ETFA, LIMK1, PLCH1, FBXO28, GRK6, S100B,
LMF1, HDAC7, SLAMF9, PUS10, DDX1, RARRES2, SNORD104, ALX3, PRM2, STIP1, PARP3, CSDC2, TSR1, LOC285627, FCER2, KY, PSAPL1, TSHB, LINC00851, MYL12A, FEZ2, LY6K, CLEC2L, FUT2BP, RRP7A,
MAMDC4, CDK7, CSF1R, IL4R, SPATC1, DECR2, SPDEF, USB1, LOC285593, EIF3M, LDB1, RPL23AP32, SEMA7A, RARG, ZNF341, TCAP, PADI2, RPL31, PLTP, CDC42BPG, HELZ2, NRBP1, TCF25, DAP3, SULT1A2,
D2HGDH, CYTH4, EPCIP, IDE, OLR1, NOLC1, NPHP3, KCNIP4, PIGB, PCYT1A, LOC100505658, NBN, PFN1, GATA4, CXorf65, STPG3, RBP3, REST, NSMAF, RASL12, EPRS1, TOP3B, SUCLG2, STK10, GHRHR,
AQR, FMO4, C5orf63, AGRN, TRPM3, CELA3B, RIMS4, ELFN2, LOC340357, PCDHA5, CASR, FILIP1, C1orf105, C3orf22, LOC100507384, NUP88, EPS8L3, COL13A1, UBTD1, NAE1, ACOT9, NEFM, FIBIN, TAF9, AFF2,
S1PR4, DTWD2, SLC22A11, PTGIR, OTUD7A, AMIGO3, HSPB2, DACT2, TAS1R1, WDR12, GTF3C3, ADRA1D, MMS19, CCDC102A, AHCYL2, UBR1, ADAM6, PRKAG3, INKA1, SLC13A2, NLRP13, AP2A1, VXN, ATR, SERPINC1,
NOP58, HADHA, ANKRD60, TRABD2A, DIPK2B, ARHGDIG, TSLIG3A, PKD1, IL12A, NHEJ1, LOC100506457, CNTNAP4, MAN2A1, HLA-DRB6, CELA3A, ADAM11, MARCO, LINC00523, MFGE8, CABP1, HADHB, UQCRC2, UNC45A, CLTC-IT1, XPO6,
P2RY6, FLII, SHC1, ADAM33, PIP5K1A, ARFGAP1, SHBG, MSR1, MATK, DECR1, CASP10, ECD, TSKU, ZNF479, SLC22A14, SPATA8, LOC221122, DUOXA1, PLVAP, FGF12, RBM28, GABRD, KRTAP4-5, LOC151760, TSR3,
DOK2, CLEC3B, MCL1, ZC3H15, LOC100652911, SEMA6B, CC2D2A, TCOF1, DPP9, CYP11B2, RBBP8NL, CTSC, EWSAT1, ST20, KRT85, MFAP4, LINC02693, GRIK2, CD101, PLCD1, HPX, LIMS2, RFX1, KRT82, CRTAP,
KCNJ5, BMS1, FOXH1, SNAP23, TSLIG2, SLC25A47, SCO1, RPAP1, LOC255654, B3GALNT2, POM121L12, ALAS2, EEF1D, VPS18, TSEN15, ZYX, OTUD5, RNF207, CYP11A1, HORMAD2, GPR27, GMPPA, NDST3, SPRR3, CA7,
TMPRSS13, FZD7, DSCAM-AS1, NAB2, CYP2W1, BASP1-AS1, RMDN1, DHX38, ZBTB25, KLHL40, BCL2L13, COL20A1, VGLL1, VWA8, FGF10, PDGFRA, MTHFD1, PPP1R21, MYEOV, ENDOV, RNH1, LOC441666, IL38, SPATA32, SLC23A1,
ACAA1, ZNF425, SDS, ARR3, ARHGAP18, STGC3, CD79A, CD247, ZNF683, RNF167, PPP1R3B, AZU1, DMRTC2, FLJ40288, EVA1B, GSX1, WNT8B, YAP1, RBM34, CLCN7, LARS1, ADRA1A, GIPR, ISM2, TSGA10IP,
ADIG, RGS10, INTS8, POFUT2, LOC100507534, CDK6, PLCB2, PROP1, AQP5, HSD11B1, OGFR, SPRR2A, VPS39, SP5, KRTAP10-11, HDDC2, TIFAB, GEMIN4, XRCC4, TMEM92, LRAT, AKAP7, LTA, OR8B8, IARS1,
NABP1, METAP1, CIMAP1D, PRAC2, POU5F1P4, LOC100506860, ITPRIP, EDN2, PPY2P, KLK3, SPTBN5, MAPKAPK3, HARS1, TMEM105, MTIF2, IGSF1, HHIPL2, GLYR1, QARS, CHORDC1, CD79B, CEP83, ZNF787, TRIM14, MRC2,
CLDN16, SEC24C, MRPS2, PRSS27, ARIH1, LINC01547, MYOZ3, DALRD3, KLF17, ARHGAP28, ELAC2, ALDH16A1, PRX, WFDC1, ARHGEF17, ZNF717, FASTK, FHOD1, ADAM3A, ADCY7, WFDC8, ADAP2, OPN1SW, YME1L1, TKT,
TSC22D3, ATXN2L, C9orf163, SLC28A1, KCNK4, FPR1, LOC148696, TMEM259, PI3, CD3E, PARN, RAX2, LOC100505592, GJB3, SPAG7, PIK3CB, CREG1, AP2B1, CCDC63, SPATA31G1, APEH, WNT3, NEUROG1, CIMIP1, MOB1A,
COX6B2, ZDHHC8, CATSPERZ, MMP14, KIF17, FERD3L, VPS53, SHH, FURIN, ADPGK, FAM186B, ZSCAN23, RSPO3, LOC100506585, PXT1, GNAT1, WASHC4, RNF215, ADAMTSL3, LOC51145, ATAD3B, TBCE, APRT, ACVRL1, CCT2,
PPWD1, FASTKD4, MC1R, YIF1B, CD300LG, CLCNKB, TLR8, MAPK15, RDH8, INTS13, BANF2, RNF135, TRIM5, RPL22L1, EPB41L2, MMADHC, ABCB5, ERVK13-1, WNK4, ADAD1, XCR1, CCT3, RIOX2, TBX18, N4BP1,
CCDC82, OR1Q1, CCL19, FAM43B, MYL10, CTSE, IDNK, QTGAL, OPTC, CCKAR, PCSK4, ETF1, ELFN1, PIKFYVE, PDE1B, APRG1, NUDT5, PDLIM7, SLC5A5, SNX12, EIF3J, KLK5, GART, JPH2, ABCC6,
SLC66A3, VWA7, DELE1, LRRC18, TREM2, MMP25, TEX44, ZNF692, LEO1, PNPT1, MROH6, ACTN3, GLB1, DPYS, PLCD3, CYB5D1, SLC36A1, AAMP, GSG1L, LOC100507480, CCDC85B, AGER, WFIKKN1, KIF12, ZCCHC9,
ASIC3, TRMT1, M6PR, CD300C, CYP4A11, SNX33, DST, DOK4, NRG4, TRMT10C, FLJ45513, TCF15, RHOD

Gene list: CORL95
disease: carcinoma, small cell (Cell Line Ontology, CLO_0002595)
